MORC3
Homo sapiens, miEAA, NPInter mature

microRNAs (18):
- hsa-miR-1323
- hsa-miR-16-2-3p
- hsa-miR-181a-3p
- hsa-miR-190a-5p
- hsa-miR-195-3p
- hsa-miR-22-3p
- hsa-miR-27a-3p
- hsa-miR-27b-3p
- hsa-miR-338-3p
- hsa-miR-376c-3p
- hsa-miR-433-3p
- hsa-miR-513a-3p
- hsa-miR-543
- hsa-miR-548o-3p
- hsa-miR-570-3p
- hsa-miR-758-3p
- hsa-miR-767-3p
- hsa-miR-92a-1-5p
